Gene set: RAP1B
Species: Homo sapiens
Database: Harmonizome dataset MSigDB Cancer Gene Co-expression Modules
Description: RAP1B, member of RAS oncogene family. This gene encodes a member of the RAS-like small GTP-binding protein superfamily. Members of this family regulate multiple cellular processes including cell adhesion and growth and differentiation. This protein localizes to cellular membranes and has been shown to regulate integrin-mediated cell signaling. This protein also plays a role in regulating outside-in signaling in platelets. Alternate splicing results in multiple transcript variants. Pseudogenes of this gene are found on chromosomes 3, 5, 6 and 9. [provided by RefSeq, Oct 2011] (NCBI Entrez Gene Database, 5908)
Link: http://www.broadinstitute.org/gsea/msigdb/cards/GNF2_RAP1B
Set type: co-expressed gene
Association: gene-gene associations by co-expression of genes across collections of microarray samples
Measurement: gene expression by microarray or RNA-seq

Genes (36):
- ACTR3 (actin related protein 3)
- ADAM10 (ADAM metallopeptidase domain 10)
- ADAM8 (ADAM metallopeptidase domain 8)
- ADCY7 (adenylate cyclase 7)
- ADGRE5 (adhesion G protein-coupled receptor E5)
- BIN2 (bridging integrator 2)
- BTN3A3 (butyrophilin subfamily 3 member A3)
- CAB39 (calcium binding protein 39)
- CLEC2B (C-type lectin domain family 2 member B)
- CYTIP (cytohesin 1 interacting protein)
- ELF4 (E74 like ETS transcription factor 4)
- GPR65 (G protein-coupled receptor 65)
- HLA-E (major histocompatibility complex, class I, E)
- HLA-F (major histocompatibility complex, class I, F)
- HLA-G (major histocompatibility complex, class I, G)
- INPP5D (inositol polyphosphate-5-phosphatase D)
- IQGAP1 (IQ motif containing GTPase activating protein 1)
- ITGAL (integrin subunit alpha L)
- JAK1 (Janus kinase 1)
- KDM5A (lysine demethylase 5A)
- MAT2B (methionine adenosyltransferase 2 non-catalytic beta subunit)
- MBNL1 (muscleblind like splicing regulator 1)
- MSN (moesin)
- OSTF1 (osteoclast stimulating factor 1)
- PTPRC (protein tyrosine phosphatase receptor type C)
- RAC2 (Rac family small GTPase 2)
- RAP1B (RAP1B, member of RAS oncogene family)
- RAP2B (RAP2B, member of RAS oncogene family)
- RASSF1 (Ras association domain family member 1)
- RETREG3 (reticulophagy regulator family member 3)
- SCAF8 (SR-related CTD associated factor 8)
- SNX6 (sorting nexin 6)
- STK10 (serine/threonine kinase 10)
- STK38 (serine/threonine kinase 38)
- TUT7 (terminal uridylyl transferase 7)
- VPS16 (VPS16 core subunit of CORVET and HOPS complexes)
